# morphogenesis of a polarized epithelium (GO:0001738)

Organism: Danio rerio
Source: FishEnrichr library GO Biological Process 2018
Set type: genes annotated to a Gene Ontology biological process

Genes (9):
scrib, vangl2, ptk7a, ift70, b9d2, stat3, hand2, prkci, invs
